Relations of Homo sapiens RBBP8NL in curated interaction databases, through Pathway Commons

RBBP8NL interacts with ARPC3 (IntAct/BioGRID) [PMID 32296183]; CHIA (IntAct/BioGRID) [PMID 32296183]; CTBP2 (IntAct/BioGRID) [PMID 32296183]; EGLN3 (IntAct/BioGRID) [PMID 32296183]; HNRNPL (BioGRID) [PMID 28611215]; LARP1B (IntAct/BioGRID) [PMID 32296183]; NCK2 (IntAct/BioGRID) [PMID 32296183]; NFKB1 (IntAct) [PMID 25609649]; PHF1 (IntAct/BioGRID) [PMID 32296183]; PIN1 (IntAct/BioGRID) [PMID 32296183]; POLR3C (IntAct/BioGRID) [PMID 32296183].